Set: TG(18:1(9Z)/18:1(9Z)/20:2n6)
Species: Homo sapiens
Database: Harmonizome dataset HMDB Metabolites of Enzymes
Link: http://www.hmdb.ca/metabolites/HMDB49908
Set type: metabolite
Association: protein-metabolite associations by manual literature curation
Measurement: association by literature curation

Genes (34):
- APOA1 (apolipoprotein A1)
- APOA4 (apolipoprotein A4)
- APOA5 (apolipoprotein A5)
- APOB (apolipoprotein B)
- APOC3 (apolipoprotein C3)
- APOE (apolipoprotein E)
- CD36 (CD36 molecule (CD36 blood group))
- CEL (carboxyl ester lipase)
- CES1 (carboxylesterase 1)
- CETP (cholesteryl ester transfer protein)
- CPT1A (carnitine palmitoyltransferase 1A)
- CPT1B (carnitine palmitoyltransferase 1B)
- CPT2 (carnitine palmitoyltransferase 2)
- DGAT1 (diacylglycerol O-acyltransferase 1)
- DGAT2 (diacylglycerol O-acyltransferase 2)
- LIPA (lipase A, lysosomal acid type)
- LIPC (lipase C, hepatic type)
- LIPE (lipase E, hormone sensitive type)
- LIPF (lipase F, gastric type)
- LIPG (lipase G, endothelial type)
- LPL (lipoprotein lipase)
- MGLL (monoglyceride lipase)
- MOGAT1 (monoacylglycerol O-acyltransferase 1)
- MOGAT2 (monoacylglycerol O-acyltransferase 2)
- MOGAT3 (monoacylglycerol O-acyltransferase 3)
- MTTP (microsomal triglyceride transfer protein)
- P4HB (prolyl 4-hydroxylase subunit beta)
- PLB1 (phospholipase B1)
- PNLIP (pancreatic lipase)
- PNLIPRP1 (pancreatic lipase related protein 1)
- PNLIPRP2 (pancreatic lipase related protein 2 (gene/pseudogene))
- PNPLA3 (patatin like domain 3, 1-acylglycerol-3-phosphate O-acyltransferase)
- PNPLA4 (patatin like domain 4, phospholipase and triacylglycerol lipase)
- SLC27A1 (solute carrier family 27 member 1)
